# developmental and epileptic encephalopathy, 51

Organism: Homo sapiens
Source: GenCC gene-disease validity submissions

Genes (1):
- MDH2 (malate dehydrogenase 2): moderate (autosomal recessive, Ambry Genetics); strong (autosomal recessive, Labcorp Genetics (formerly Invitae)) PMID:27989324; strong (autosomal recessive, PanelApp Australia) PMID:27989324 PMID:34766628; strong (autosomal recessive, G2P) PMID:27989324

Identifier: MONDO:0015025
